Set: TBX5 21415370 ChIP-Seq HL-1 Mouse
Species: Mus musculus
Database: Enrichr library ChEA 2022
Study: PMID:21415370
Set type: target genes near binding peaks of a transcription factor in ChIP experiments
Resource: https://maayanlab.cloud/chea3/

Genes (1561):
B4galt7, Dynlrb1, Slc37a2, Ppp1r1b, Arhgap11a, Gk5, Ptk2, Kntc1, Ngrn, Ccdc117, Abi2, Gfod2, Lbr, Dimt1, Pfas, Bnip2, Kalrn, Yrdc, Map2k3, Stambpl1, Arhgef1, Chtf18, Il20ra, Mogat1, Adamts15,
Cks1b, Tmem33, Idh3a, Phf20l1, Man1b1, Tprkb, Itgb3bp, C1ql3, Pms2, Bmp8a, Gfra3, Gamt, Papln, Ipo4, Mettl8, Zkscan3, Gusb, Dnajc17, Xpo6, Mcfd2, Stard3nl, Fgd5, Otud7b, Txnl4a, Helt,
Zmynd12, Rpl22l1, Fbxo22, Psen1, Popdc2, Sh3bgrl2, Strn4, Nmu, Dhdh, Larp4, Gdpd1, Spint2, Ddx5, Vps18, Rad51, Plekhg1, Bicd1, Dctn6, Derl3, Brd2, Crot, Adora2a, Lta4h, Snrpd3, Brpf3,
Abcf3, Dbf4, Mrpl1, Pcdhgc3, Clgn, Zdhhc8, Rap1gap, Gpx7, Enah, Rcbtb1, Map4k5, Lrp8, Rps12, Arl4a, Fbxl8, Sox6, Nek9, Chek2, Otoa, Nploc4, Ece2, Nsun2, Edn1, Zc3h8, Tiprl,
Actn2, Sipa1l1, Birc5, Tmem106c, Scyl3, Rbm19, Baiap2, Wbp1, Mink1, Spire2, Oaz2, Ptprn2, Cdr2l, Tmem121, Gabpb2, Aqp11, Pcbd2, Gas2l1, Sirt6, Wwox, Pphln1, Nudt8, Hdhd2, Rnh1, Flrt2,
Sco1, Cox6b2, Psma5, Osbpl7, Anapc13, Vsx1, Zcchc9, Tjap1, Actr2, Eif2b1, Gnb4, Txnrd1, Ubb, Prpf4, Pigc, Hnrnpu, Gpr155, Lmo4, Hddc3, Ednra, Rap1b, Parp2, Myo1d, Ddx23, Tmc6,
Tbc1d19, Atrnl1, Wasl, Ppp1cb, Adpgk, Xrcc6, Lin52, Vps4a, Mrpl28, Vsnl1, Gmds, Adh5, Nup214, Med16, Nrcam, Rpgrip1l, Slc25a37, Ift140, Slc37a3, Ahnak, Mxd1, Asb6, Erbb2, Mon1b, Man1c1,
Ndufc1, Vps33b, Ndufs3, Lrp5, Slc22a5, Rpl3l, Nme4, Zbtb48, Epha8, Tbc1d10a, Tax1bp3, Nedd4, Rft1, Ier3ip1, Fnbp1, Kifap3, Vrk1, Acyp2, Qrsl1, Foxk1, Chuk, Sh3d19, Pmvk, Stat3, Rxrg,
Ttc21b, Arrdc4, Bhmt2, Stx8, Ppp1r3b, Eif2b3, Ezh2, Nagk, Thrap3, Ppic, Ankrd13a, Rcor2, Pigv, Arhgap24, Syt15, Klf11, Scfd2, Yap1, Rpa2, Atg16l1, Nrbf2, Rtn4, Ctcf, Atp6v1e2, Atf4,
Trim35, Taok3, Axin2, Ercc5, Dph3, Sec24a, Plekhm2, Tpk1, Maff, Ap1m1, Rmnd5b, Ndufa11, Pcyt2, Chrnd, Rtn2, Tspan33, Mvk, Scamp3, Sacm1l, Urm1, Gtf2e1, Slc2a4, Psrc1, Nxt1, Tsc22d4,
Chd9, Ptpru, Prepl, Comtd1, Mms19, Top3b, Armc5, Frmd4a, Tspan18, Pon2, Traf3, Arhgap8, Glrx2, Raly, Palmd, Clasp1, Rbbp5, Mkrn2, Camta2, Rara, Phkg1, Specc1, Frat2, Slc23a2, Fetub,
Polr2a, Limd1, Fry, Hsdl2, Tom1, Rmi1, Snai3, Ifit2, Abcc10, Plekhg5, Gpr3, Rgl2, Cnot10, Nr3c1, Arcn1, Suds3, Ddx52, Edem2, Ttc1, Rnf185, Ppm1h, Pitrm1, Adprhl1, Calr, Xrcc5,
Mbtd1, Slc39a1, Zhx3, Tmem134, Sec14l3, Dad1, Otop2, Gnb2, Tmed5, Exosc4, Slc35b2, Eif3j1, Xpc, Ift88, Mocs2, Lhx1, Afmid, Depdc5, Dnajc9, Ap4b1, Per3, Wdr73, Egr4, Pias3, Itfg1,
Eif4enif1, Atpaf2, Ppp1r2, Rab37, Ampd2, Sord, Rxrb, Fgf9, Dvl3, Wbp11, Med31, Pcp4l1, Lyrm1, Chic2, Tpp2, Eif2b5, Psmb4, Dio1, Timm50, Ddx54, Shank2, Glis1, Tmem128, Hey2, Appl2,
Nbl1, Acbd3, Cstf2t, Ptcd2, Slc39a9, Matn2, Axin1, Ighmbp2, Sft2d2, Hsd17b7, Exosc9, Sesn3, Fsd1l, Rsrc1, Gmnn, Fkbp9, Toe1, Tnpo1, Cdc6, Tmem50a, Fkbp4, Mrpl43, Larp7, Foxn3, Atad2,
Gja4, Etaa1, Wrnip1, Ercc2, Tmem50b, Eral1, Jtb, Ssh1, Clcn6, Kif9, Oprd1, Ppm1b, Tcf4, Alkbh5, Slc29a1, Akt2, Atg2a, Eno2, Axl, Cdc42, Gtf2f2, Bop1, Txndc11, Pitpnc1, Actc1,
Tomm22, Cited2, Yif1a, Luzp1, Alg6, Rab12, Pnpla1, Cryab, Itgav, Pxk, Klhdc8b, Mfhas1, Gipc1, Fbxo10, Cops4, Ghr, Tssc4, Nup153, Dazl, Cdc14b, Smc6, Lrrc8d, Tcea1, Sil1, Uhrf2,
Ctsd, Tmem45b, Commd5, Ormdl3, Scmh1, Trrap, Taf8, Btg1, Dock6, Rpl28, Med1, Lig3, Efna3, Depdc7, Nfrkb, Pitpnm2, Cfap263, Ppara, Macrod1, Ankrd33, Ssbp3, Kif21b, Rplp2, Arpc3, St6galnac4,
Dtwd1, Slc46a3, Cplx3, Morc3, Tubgcp5, Apmap, Gfm1, Atp13a2, Uqcrq, Aars2, Nup88, Dmtf1, Slc12a4, Acad8, Sec11a, Xpo1, Mmp11, Isl2, Nedd1, Taf2, Smg5, Slc25a16, Bivm, Runx1t1, Colec12,
Ppp1ca, Lcorl, Mnat1, Des, Rcan3, Mcm3ap, Dusp19, F3, Pum2, Mthfsd, Apaf1, Snrpa1, Lmo7, Capn12, Atp13a4, Kpna6, Tspan4, Lysmd3, Ccdc69, Nudcd1, Tmpo, Trim56, Msh5, Ankrd40, Ppp1r14a,
Pcsk7, Katna1, Ehmt2, Wsb2, Psmd4, Psmd8, Rnf181, Parn, Plekhg6, Mier3, Fbxl2, Snx11, Ppid, Dusp12, Slc24a2, Aldh1a3, Arl1, Itga6, Def8, Ldha, Reep2, Adra1b, Scyl1, Unc13a, Osgepl1,
Tapbp, Chst12, Wdfy1, Polr2j, Llgl1, Ngfr, Rtkn, Dstn, Raver1, Cpt1c, Atg12, Sult4a1, Slc6a4, Stambp, Dlg1, Me2, Ripk1, Fgf22, Agpat2, Grik3, Grwd1, Pvalb, Cic, Clip3, Dapp1,
Galk2, Atp6v1b2, Nfyb, Vps37d, Nsun5, Ttc9c, Adsl, Abca1, Rab13, Plcb3, Gpsm1, Tgfbi, Fgfr1, Lif, Fgf3, Alkbh4, Nfu1, Fastk, Lamb2, Crtc3, Slc35e3, Srbd1, Dpp7, Rasl11a, Lmod2,
Fndc3b, Rcan2, Gatm, Mras, Timm44, Cdc26, Krt79, Raf1, Cyp26b1, Tmem120b, Lrfn4, Cebpg, Dhrs4, Smoc1, Mast1, Bmper, Fkbp11, Mef2b, B3galt6, Dctn2, Slc35b3, Hes5, Slc25a32, Sertad4, Scrn3,
Herc6, Ccrl2, Sfxn1, Arih2, Reck, Rnf40, Nuf2, Pfdn5, Paip1, Slc40a1, Bcl2, Gcc2, Eme2, Setd6, Slc2a6, Hcrtr1, Mapk9, Etfb, Crtc2, Stard4, Vkorc1l1, Podxl, Sfmbt1, Sbds, Adam9,
Itga2b, Cep350, Anxa2, Pkib, Klhl12, Pold4, Lhx2, Stard13, Fbxo43, Mtx2, Slc20a1, Ak3, Anapc4, Nipa1, Cib2, Notch1, Abhd10, Furin, Rbm43, Pard6g, Psmb10, Ogdh, Hsp90ab1, Stk36, Ppm1d,
Extl3, Use1, Psme4, Ctbs, Nomo1, Bcl9l, Hs3st3b1, Tob1, Ndufb8, Ing3, Capza2, Cmbl, Slc25a26, Pkia, Wdr24, Nbr1, Ttl, Ccdc126, Lrrk2, Dhrs9, Nmral1, Ddx17, E2f6, Psmb7, Psmd5,
Vamp5, Tsga10, Tm9sf3, Fmnl2, Ifi35, Rfesd, Rhbdf2, Cxxc1, P2rx5, Gna14, Slc27a1, Htra2, Arl6ip5, B4galnt2, Ciapin1, Rnf125, Tspan13, Tnfrsf12a, Cnot7, Mettl4, Slc19a2, Eml1, Rps17, Ift54, Cdc42se1,
Slc26a9, Usp2, Trap1, Fut8, Slc16a10, Slc41a3, Mapk3, Phldb3, Oxct1, Alad, Fzd1, Psmf1, Mpdz, Pfkp, Kctd9, Tex12, Gpaa1, Sumo3, Ppcdc, Lyar, Bdh1, Polr1e, Ube2m, Fzd6, Styxl1,
Capn2, Fbxl13, Nrp2, Herc2, Arid3b, Acox3, Tnfrsf13b, Tpcn2, Vps26b, Rin1, Kcnk3, Tcp11l1, Rsad1, Rap2a, Aff4, Gcat, Brd9, Dut, Triap1, Sema3b, Gnl3, Espl1, Angel1, Rab24, Hsp90b1,
Snupn, Klf13, Arl13b, Itpk1, Arhgap19, Kctd10, Mapk8ip3, Tbc1d22a, Reep6, Ak1, Cpsf4, Zc3h12a, Atp6v0a1, Snrpd1, Dicer1, Ifrd2, Pon3, Papss1, Troap, Kctd8, Psip1, Ucp2, Ik, Slc44a5, Ryr2,
Rbm38, Bud31, Casd1, Nub1, Atxn7l1, Tal2, P4hb, Fars2, Tirap, Npl, Aff1, Slc12a9, Prkce, Rock1, Lactb2, Cdc34, Osmr, Pip4k2c, Ncoa2, Smc3, Tnfaip1, Wnt9b, Vps33a, Mrps33, Ppp2ca,
Dhdds, Pigz, Yars2, Sdk1, Tbp, Snx5, Herc1, Plxnb1, A4galt, Ippk, Cav1, Lgr4, Ppp1r16a, Cyp20a1, Tle6, Mphosph8, Mtmr10, Acbd5, Bbs9, Crabp1, Acp6, Samd14, Mccc2, Zfyve16, Actr3b,
Map3k3, Atp6v1a, Btg2, Fzr1, Exoc3, Sptlc1, Rbx1, Sema6c, Arhgap22, Ecd, Nolc1, Rps23, Rnaseh1, Ndrg2, Wiz, Zdhhc14, Ankrd12, Cttnbp2nl, Atxn3, Sec13, Eif5a2, Wnt2, Timm17a, Trim17, Wdr41,
Ablim1, Gtf3c2, Adra2a, Src, St14, Lrrc8b, Disp2, Grid2ip, Mst1r, Gdpd5, Eid3, Slc25a30, Anapc5, Abhd6, Ap1b1, Ube2d3, Stard6, Ube2e1, Slc7a6os, Pcgf5, Syvn1, Fn3k, Preb, Rarb, Ccnjl,
Psph, Etv3, Galnt4, Sh2b3, Jph4, Trem2, Bclaf1, Bak1, Stk4, Dhx40, Aldh2, Mrpl17, Sugt1, Sct, Cs, Rassf1, Foxm1, Socs2, Itgb1bp1, Gmfb, Them4, Fpgs, Mier1, Lias, Med22,
Mdn1, Pgm3, Dgcr6, Josd2, Eif4b, Psmd6, Rspo4, Pacsin1, Gabpb1, Smyd1, Cacna2d3, Arvcf, Abcb9, Lasp1, Kifc1, Tex14, Gas2, Prpsap2, Paqr6, Acvr1b, Usp38, Xpot, Eif2b4, Rbm34, Rab14,
Donson, Sgpp1, Eif2ak3, Wdr54, Dlgap4, Tm9sf1, Scg5, Tsku, Il17rd, Bysl, Dis3, Tmem179, Commd7, Pnmt, Zfp91, Eif4g2, Abl1, Stau2, Ormdl1, Gaa, Ppm1e, Ssna1, Ppp1r14b, Wdr3, Frrs1,
Mrpl52, Lonp2, Vars2, Nfyc, Tuba8, Ap1m2, Tanc1, Cltb, Hsd17b14, Nsmce1, Tmem70, Ect2, Hyal2, Gsn, Pigo, Aamp, Itpa, Cnih4, Ccnd3, Vps4b, Thap7, Cd28, Agk, Ccdc71, Dcbld2,
Homer3, Hmcn2, Mrpl15, Mdc1, Ilkap, Mitd1, Cenpq, Aatf, Csnk1e, Zdhhc4, Acot7, Smarcc1, Lsm14b, Klhl2, Gmcl1, Als2cl, U2af1, Cct7, Rapgef4, Cenpp, Ascc2, Arl5a, Impact, Dtx3l, Slc25a22,
Prss35, Vps52, Vamp2, Prdm5, Lpin1, Ddx55, Cyld, Cys1, Trappc2l, Arfip1, Gdf1, Cldnd1, Thra, Ddx21, Zfp36, Rhpn2, Zfp90, Fosl1, Ndst1, Zcchc14, Gspt1, Ankrd13d, Cdk6, Poldip3, Krtcap2,
Arpc5l, Ctsh, Filip1, Pofut1, Hmox1, Nwd1, Cygb, Zbtb9, Tmem132a, Ggps1, Zmat2, Rtn4rl1, Lipe, Tmbim4, Pex19, Abcd3, Elp2, Frmd6, Cdkn1b, Dnaja4, Cadm4, Pacrg, Fgf8, Rogdi, Heatr5b,
Hs6st1, Gabarapl2, Ccdc50, Oxr1, Ankrd37, Cln5, Senp3, Podnl1, Gart, Tulp3, Kpna2, Agl, Aqp3, Papolb, Pkd1, Gins3, Podn, Stx18, Nktr, Cc2d1b, Eif2ak1, Ppfibp1, Otub2, Trib3, Fmnl3,
St3gal2, Txlnb, Pfkfb2, Socs7, Ddost, Pdzd8, Eif4ebp2, Inpp5b, Cmtm4, Slc35d2, Sgms1, Stxbp2, Kdelr3, Ccdc142, Sltm, Hook2, St3gal5, Arf1, Mdm4, Saal1, Fbxo38, Esrrg, Snx24, Cacnb1, Pdss1,
Prpf6, Txnl1, Gmip, Cdc42ep1, Sec11c, Myo1c, Nxph4, Txndc12, P4ha3, Plekha4, Dhrs13, Mcc, Mapda, Plcl1, Usp8, Atf3, Psmd11, Nkx2-5, Rpn1, Rpl41, Rhobtb2, Agbl2, Phf7, Mus81, Paqr3,
Coq2, Srrm1, Ankrd55, Hnrnpc, Rpl18, Snai2, Eea1, Khsrp, Kcne1, Smg6, Malt1, Ptprs, Ghitm, Polb, Eif4ebp1, Pde4a, Timm23, Nutf2, Sema4b, Hagh, Ppm1g, Men1, Fcho1, Trim68, Pias2,
Ssx2ip, Lrrc58, Lrrc8a, Ndufb6, Kif5a, Dennd1b, Pdk2, Chaf1a, Cd72, Abat, Xpo7, Sclt1, Taf1c, Bag2, Mef2d, Tlr5, Habp4, Hunk, Zfyve21, Ttc32, Kcnh2, Sf3b2, Trim39, Hint3, Klc2,
Gfer, Ttc19, Elovl1, Med25, Arfgef2, Pskh1, Ppp2r2d, Epb41l2, Rexo4, Blm, Psme2, Prnd, Ilk, Gopc, Srpk1, Spg7, Tmem107, Arsg, Cpm, Rasgrp3, Got2, Ssh3, Rnase4, Atg16l2, Snapc1,
Icmt, Ppil1, Tmem126a, Ubap2, Camk1, Sart1, Hsf2, Cldn12, Myl7, Gbp3, Rpl23, Cdca7, Sec22a, Mgp, Hps1, Sema6a, Aak1, Itgb3, Pex3, Krt18, Cacna1i, Cpt1a, Flnc, Col18a1, Plekha3,
Lrrc10, Ccnf, Ern1, Ppard, Tmbim1, Dtymk, Rims4, Myl9, Stil, Prrt3, Olfm1, Ripk2, Paqr4, Ift74, Etf1, Clint1, Crtc1, Inpp5a, Ptprk, Gramd1a, Tusc3, Nfe2l1, Ak5, Mrpl13, Clic4,
Usp32, Snx4, Nln, Ints3, Sh3glb2, Plekhb2, Abcd4, Pla2g2e, Espnl, Ankrd46, Mfn2, Ipo11, Echs1, Prss21, Dguok, Acbd4, Abhd12, Stx2, Ubap2l, Abhd2, Polr3g, Aacs, Abcf1, Tspan15, Puf60,
Irf8, Prpf18, Pabpn1, Ppp2r5d, Elf5, Zbtb7a, Mall, Mef2c, Pola2, Nlk, Net1, Pgd, Rrp1, Ddx18, Ccndbp1, Ywhag, Tacc3, Dpagt1, Ppif, Taf6, Tbpl1, Bola3, Ldb1, Rnd1, Otof,
Osbpl11, Arl2bp, Ypel1, Ostf1, Tut1, Alg5, Map3k12, Yipf5, Hells, Tnfrsf19, Mta2, Hira, Pdia5, Nup93, Ltbr, Casz1, Fbxw5, Trim25, Tyk2, Litaf, Terf2, Mllt10, Daam2, Hdac2, Galnt2,
Steap1, Pard6a, Mtmr9, Mtif2, Ppia, Vps25, Plrg1, Icam1, Cby1, Sdha, Higd2a, Dlk2, Slc13a3, Pcgf1, Eps15l1, Chmp6, Ptrh2, Plek2, Tfdp1, Mllt3, Angel2, Fbxl20, Cant1, Usp4, Cab39l,
Fa2h, Bmp2k, Rad9b, Klc3, Clptm1, Ssu72, Akt1, Sod2, Slc31a2, Zscan22, Calm3, Chchd1, Acvr2b, Tdrd1, Tmtc4, Ccnl2, Mthfd2, Mapk14, Cdv3, Hlf, Add3, Rhoc, Ptp4a1, Tmed1, Cryzl1,
Nek8, Man2a2, Rbm8a, Nadk, Arhgef10, Actb, Prpsap1, Ppil4, Lypla1, Cox18, Dnm3, Yipf3, Apbb3, Atp1a1, Dnajb12, Lrrc27, Cpeb4, Dnajb9, Sufu, Ccng2, Ankrd16, Nfkbil1, Polr2i, Nrn1l, Lmbrd2,
Tmem169, Afap1, F10, Lig4, Atp6v0a2, Trpc4ap, Antxr2, Tmem101, Slc13a2, Saxo6, Tacc1, Grk4, Golga3, Jak3, Ddi2, Aspscr1, Elovl4, Usp46, Nr3c2, Dyrk3, Siae, Irf2bp1, Cxcl1, Lrba, Smpd3,
Nsg2, Cwc15, Cdk5rap2, Zzz3, Atp6v0c, Atp11a, Tor1aip2, Bcas3, Spag4, Dgcr8, Ets1, Meis2, Api5, Klhl31, Sdad1, Hhat, Rsu1, Fasn, Fgf18, Traf6, Mysm1, Tnfaip8l2, Bst2, Gpsm2, Has3,
Bpgm, Slc17a5, Nsl1, Arid5b, Fkbp8, Tspo, Pigg, Cbx6, Il6, Cbx7, Rab4b, Neurl2, Tm7sf2, Ddx1, Kcnj5, Sdc1, Slc67a2, Wif1, Agps, Sh3gl1, Chmp4b, Gale, Vps28, Phyh, Mybbp1a,
Gchfr, Aldh1b1, Tmem135, Rreb1, Rragc, Megf9, Entpd3, Nlrx1, Cpsf2, Creg1, Smc2, Kiss1r, Prmt3, Ube4a, Ctsz, Stk31, Pacs1, Flot2, Golga4, Ttll13, Ttll12, Stxbp6, Myo5b, Aarsd1, Zc3h10,
Repin1, Txnrd2, Tead2, Map3k4, Cadm1, Dlx4, Limd2, Tfdp2, Smpd2, Ttc3, Spag5, Tnfaip8, Tbc1d1, E2f4, Uck1, Man2b2, Ttc13, Thop1, Impdh2, Glcci1, Tpst1, Cdr2, Lcor, Cobll1, Stau1,
Rassf2, Mcoln1, S100a1, Mgrn1, Pik3r1, Ak7, Thbs4, Glud1, Pelo, Usp42, Rexo2, Srp19, Extl2, Sap30, Ggnbp2, Capn5, Tcea3, Pgpep1, Dusp7, Ccno, Banp, Fbn2, Ash2l, Ak2, Ktn1,
Cd81, Pex11b, Bri3, Oaz1, Cend1, Eif2ak2, Specc1l, Gtf3c6, Pnkd, Uevld, Stam
